Organism: Homo sapiens
Source: miEAA, NPInter mature

microRNAs (19):
- hsa-miR-106a-3p
- hsa-miR-142-3p
- hsa-miR-185-3p
- hsa-miR-186-3p
- hsa-miR-20b-3p
- hsa-miR-219a-5p
- hsa-miR-27b-3p
- hsa-miR-342-3p
- hsa-miR-365a-3p
- hsa-miR-365b-3p
- hsa-miR-376c-3p
- hsa-miR-379-3p
- hsa-miR-4306
- hsa-miR-4644
- hsa-miR-493-5p
- hsa-miR-519d-3p
- hsa-miR-526b-3p
- hsa-miR-5590-3p
- hsa-miR-874-3p

microRNA set: NONHSAG038800
